SOCS7 (Homo sapiens): relations recorded in curated interaction databases

SOCS7 interacts with ABI1 (IntAct) [PMID 20598684]; CELSR2 (BioGRID) [PMID 33961781]; CEP164 (BioGRID) [PMID 33961781]; CRYBG1 (BioGRID) [PMID 33961781]; CUL5 (IntAct/BioGRID) [PMID 21145461, 24210661, 28514442, 31253590, 33961781]; CYSRT1 (IntAct/BioGRID) [PMID 32296183]; DAB1 (BioGRID) [PMID 24210661]; DCAF7 (BioGRID) [PMID 33961781]; EGFR (HPRD) [PMID 9344857]; ELAVL1 (BioGRID) [PMID 35624501]; ELOB (BioGRID) [PMID 31253590]; EXOSC8 (IntAct/BioGRID) [PMID 32296183]; FAT3 (BioGRID) [PMID 33961781]; GAS2L2 (IntAct/BioGRID) [PMID 32296183]; GRB2 (IntAct/BioGRID/HPRD) [PMID 9344857, 32296183]; HSPB8 (IntAct/BioGRID) [PMID 32296183]; IRS2 (HPRD) [PMID 12052866]; IRS4 (HPRD) [PMID 12052866]; JMJD4 (BioGRID) [PMID 33961781]; KBTBD8 (BioGRID) [PMID 33961781]; KIAA0232 (BioGRID) [PMID 33961781]; LENG8 (IntAct/BioGRID) [PMID 32296183]; MAP3K7 (BioGRID) [PMID 32268115]; MDFI (IntAct/BioGRID) [PMID 32296183]; MISP (IntAct/BioGRID) [PMID 32296183].
SOCS7 interacts with NCK1 (BioGRID/HPRD) [PMID 9344857, 33961781]; NCK2 (IntAct/BioGRID) [PMID 32296183, 33961781]; NSMF (IntAct/BioGRID) [PMID 32296183]; OSTF1 (BioGRID) [PMID 32296183]; P3H3 (BioGRID) [PMID 33961781]; PIK3R1 (HPRD) [PMID 12052866]; PIK3R2 (HPRD) [PMID 12052866]; PLCG1 (HPRD) [PMID 9344857]; PRKD2 (BioGRID) [PMID 33961781]; PTPN14 (BioGRID) [PMID 32978373]; RNF7 (BioGRID) [PMID 33961781]; SEPTIN6 (IntAct/BioGRID) [PMID 17803907]; SH3RF1 (BioGRID) [PMID 32296183]; SORBS2 (IntAct/BioGRID) [PMID 32296183]; SORBS3 (IntAct/BioGRID/HPRD) [PMID 15242778, 32296183]; STAT3 (BioGRID) [PMID 15677474]; STAT5A (BioGRID) [PMID 15677474]; TERF2 (BioGRID) [PMID 33961781]; TNS2 (IntAct/BioGRID) [PMID 32296183]; TUBA1A (HPRD) [PMID 12052866]; TUBB4B (HPRD) [PMID 12052866]; XIRP1 (BioGRID) [PMID 33961781]; YES1 (IntAct/BioGRID) [PMID 32296183].